Set: increased sterol level
Species: Mus musculus (genes given as human orthologs)
Database: Harmonizome dataset MPO Gene-Phenotype Associations
Description: greater level of any of a group of predominantly unsaturated solid alcohols of the steroid group, usually with a hydroxyl group (OH) attached to the third carbon atom, and are present in the fatty tissues of plants and animals; sterols may be found either as free sterols, acylated, alkylated, sulfated, or linked to a glycoside moiety which can be itself acylated (Mammalian Phenotype Ontology, MP_0012226)
Link: http://www.informatics.jax.org/searches/Phat.cgi?id=MP:0012226
Set type: phenotype
Association: gene-phenotype associations from phenotyping studies of knockout mice
Measurement: association by various assays depending on phenotype

Genes (201):
ABCA12, ABCB11, ABCC2, ABCG1, ABCG5, ABCG8, ACADS, ADCY10, ADCYAP1, ADGRF5, ADIPOR1, ADORA2B, AGL, ALMS1, ALOX5, ANGPTL6, AP2A2, APC, APOA1, APOA2, APOA5, APOB, APOBEC1, APOC1, APOE,
APOF, AQP12A, AQP8, ARHGDIA, ARSK, ASNS, ASPM, ATXN2, BAG3, BBS4, BBS5, BCO1, BRD2, BSCL2, CACNG3, CCDC77, CD36, CDKN1A, CDKN1B, CEBPA, CIB2, CLOCK, CLPS, COL4A5, CPE,
CRH, CSPG4, CTF1, CYP19A1, CYP27A1, DARS2, DBI, DDI2, DDIT3, DIXDC1, DLK1, DNAJC5G, EPM2A, ESR1, FABP3, FFAR4, FGF10, FGF21, FGF23, FLG, FTO, G6PC1, GALR3, GCGR, GIT2,
GNMT, GPBAR1, GPD2, GPIHBP1, GPR12, GPR26, GPR39, HIF1AN, HNF1A, HPN, HSD11B1, IL10, ILKAP, IRS2, JUND, KCNE3, KDM3A, KMT2B, LAMA2, LAMB2, LCAT, LDLR, LDLRAP1, LEP, LEPR,
LIPA, LIPC, LIPE, LIPG, LMF1, LPIN1, LPL, LRP5, MAP3K1, MBTPS1, MECP2, MIR122, MPV17, MRAP2, MTTP, NCOA6, NEU4, NMU, NOS2, NOS3, NPC1, NPC2, NPHP3, NPL, NR1D1,
NR1D2, NR1H3, NR1H4, NRCAM, OCA2, OSBPL8, OSMR, P2RX6, PCTP, PDZK1, PIK3C2A, PLA2G6, PLAGL2, PLTP, PLVAP, PON1, PPARA, PPARD, PPARG, PRKCI, PRLHR, PSEN1, REG3G, RGN, RGS4,
RRM2B, RSBN1, SAA1, SAMD4A, SCARB1, SCIMP, SCP2, SEC61A1, SERF1A, SERPINA12, SFRP5, SIK3, SIRT2, SIRT3, SIRT6, SLC10A2, SLC2A8, SLC37A4, SLC3A1, SLCO1B3, SMPD1, SMYD2, SNAP47, SOAT1, SOAT2,
SPTLC2, SREBF1, SSTR1, STARD3, STK32A, TBC1D2B, TCEAL9, TCF7, TERF2IP, TLR5, TM9SF4, TMEM68, TNFSF4, TNS2, TRPC2, TSHR, TUB, TXNIP, TYK2, UACA, UHMK1, USP33, UTS2, VLDLR, WHRN,
WRN
